# PMC3607232-mmc3.xlsx-b RUNX1 SEM MLLC H3K4Me3-x 2 RUNX1

Organism: Homo sapiens
Source: Enrichr library Rummagene transcription factors
Set type: gene sets mined from supplementary tables of open-access papers
Resource: https://rummagene.com/

Genes (620):
AASDHPPT, ABCB7, ACOT1, ACOT2, ACOT8, ACSM3, ACTN3, ACTR3B, ADNP2, AHR, AK8, AKIP1, ALG14, ALKBH1, ALOXE3, AMIGO3, ANKFY1, ANKRD13A, ANKS1A, ANP32A, ANP32CP, AP3D1, APPBP2, APRT, ARAF,
ARFGEF2, ARHGAP17, ARHGAP33, ARHGEF40, ARMCX6, ARPP21, ARRDC3, ASPH, ASPM, ATG13, ATG14, ATG4A, ATP5IF1, ATP5MC1, ATP5PO, BABAM1, BBS1, BBS10, BEX4, BLOC1S2, BLOC1S3, BOLA1, BPGM, BRCC3, BRD3,
BRME1, BTAF1, BTBD7, BTBD8, C8orf44-SGK3, CATSPERG, CBY1, CC2D1A, CCDC106, CCDC124, CCDC137, CCDC71, CCNB2, CD46, CD96, CD99L2, CDC23, CDK10, CDKAL1, CEBPB, CENPV, CEP57L1, CFAP410, CFAP68, CFAP97D1,
CHD1, CHD6, CHIC1, CHM, CHN1, CIAO3, CIAPIN1, CLCN5, CLSTN1, CMC4, CMSS1, CNNM4, CNOT1, CNOT12, CNOT3, COG1, COG5, COPS5, COQ5, COQ8A, COQ9, COX19, COX6A1, COX7A2, COX7A2P2,
COX7B, COX7C, CPPED1, CRAMP1, CREBBP, CREG1, CRK, CRLF3, CSNK1D, CTDNEP1, CTNND1, CTNS, CUL2, CWC15, CYB5R3, CYB5R5, CYC1, CYCS, DBT, DCBLD1, DCTN4, DDRGK1, DDX47, DDX52, DENND2B,
DERA, DESI1, DFFA, DHRSX, DHX29, DHX38, DIP2A, DMAC1, DMAC2, DNAAF5, DNAJC24, DNAJC8, DOCK1, DPF3, DPH1, DPH2, DPM1, DPM3, DSN1, DUS4L, DUSP3, ECD, ECHS1, ECSIT, EDF1,
EEF2KMT, EID2B, EIF2AK2, EIF3E, EIF3F, EIF3H, EIF3L, EIF4H, ELAC1, EME1, ENG, ENPP7, EPS15L1, ERGIC2, ERI3, ERP44, ESD, EVI5L, EXOC4, EXOSC10, EXOSC2, FAM149B1, FAM174A, FAM234B, FAM86B1,
FAM86B2, FARSA, FBXL18, FBXO21, FBXO9, FDX2, FDXACB1, FECH, FGFR1OP2, FIP1L1, FKRP, FOSB, FOXK2, FTSJ1, FUNDC1, GADD45GIP1, GALR2, GATD1, GCN1, GDF9, GET3, GET4, GGA3, GJA1, GLA,
GNB4, GNPAT, GOLGA4, GON4L, GORAB, GOSR1, GPATCH3, GPATCH8, GPRC5B, GTF3C6, GTPBP1, GTSE1, GUF1, HACE1, HAUS7, HEATR6, HIKESHI, HNRNPH2, HNRNPM, HOOK2, HSD17B10, ICAM5, IFT80, ILF2, INTS13,
INTU, INVS, IP6K1, IP6K2, IQUB, IRF2BP1, JTB, KBTBD3, KDM4D, KDM4E, KDM4F, KLC4, KNSTRN, L3MBTL1, L3MBTL3, LCLAT1, LHPP, LIN7B, LIPA, LLPH, LMAN2, LMAN2L, LMBR1L, LMNB2, LRIG2,
LRRK1, LSM12, LYPLA2, MAGOHB, MAGT1, MAMSTR, MAP2K4, MAP2K7, MAP7D3, MAU2, MCL1, MCM10, MCTS2, MED1, MED12, MED16, MED17, MED24, MED27, MED28, METAP1D, METAP2, METTL16, METTL22, METTL2A,
METTL2B, MFF, MFN2, MIEF1, MIGA1, MKNK1, MKS1, MNAT1, MOCS3, MPI, MRPL11, MRPL2, MRPL27, MRPL35, MRPL37, MRPS7, MRPS9, MRTFB, MTCP1, MTFP1, MTMR2, MTPAP, MTREX, MYBBP1A, MYDGF,
MYNN, MZT2A, MZT2B, NBAS, NCKAP1L, NCOA6, NDRG3, NDUFA13, NDUFAB1, NDUFAF8, NDUFB8, NDUFS8, NEK1, NELFCD, NIPSNAP2, NOL11, NOL9, NONO, NOPCHAP1, NPLOC4, NPM3, NSD1, NSMCE1, NSMCE4A, NSRP1,
NUDT13, NUDT21, NUS1, NXF1, OGFOD1, ORC1, ORC3, ORC6, OS9, OXLD1, PANK4, PBDC1, PCLAF, PCLO, PDCD2, PDCD2L, PDPK1, PDPK2P, PEPD, PEX19, PFDN1, PFDN5, PGP, PICK1, PIK3C3,
PIK3R1, PLA2G12A, PLA2G6, PLCXD1, POGLUT1, POLB, POLR1C, POLR1F, POU3F3, PPFIBP1, PPP1R12B, PPP1R12C, PPP2R1B, PPP6R1, PPP6R2, PPP6R3, PPRC1, PPTC7, PQBP1, PRCC, PREP, PRKAR1B, PRPS1, PRRT1, PSENEN,
PSKH1, PSMA6, PSMB4, PSMB6, PSMB7, PSMC6, PSMD10, PSMD11, PSMD14, PSMF1, PSPC1, PTPMT1, PTRH1, PUDP, QRFP, QRSL1, RAB21, RAB22A, RAB28, RAB30, RACGAP1, RANBP3, RBBP9, RBM26, RBM41,
RBMX, RDH11, RECK, RFT1, RIIAD1, RNF10, RNF13, RNF169, RNF208, RNF26, RNF8, RPF2, RPL23A, RPL24, RPL35A, RPL38, RPLP0, RPLP0P6, RPN1, RPP30, RPS12, RPS15, RPS27, RRP15, RRP36,
RTN4IP1, RTP4, RWDD4, SACK1D, SAMD13, SAMD15, SAP18, SAR1B, SCAF11, SDHD, SEC24C, SFMBT1, SFSWAP, SGK3, SHLD1, SHPK, SIDT1, SIN3B, SKAP2, SLC10A7, SLC1A3, SLC23A2, SLC25A44, SLC35G3, SLC35G4,
SLC35G5, SLC35G6, SLC61A1, SLC7A5, SLIRP, SMC4, SMG8, SNX13, SP2, SPACA9, SPATA20, SPC25, SPECC1L, SREK1, SREK1IP1, SRP72, SRSF1, SRSF10, SRSF11, SRSF2, SRSF3, SRSF4, SRSF5, SRSF6, SRSF7,
SRSF8, SSMEM1, STRIP1, STRN4, STXBP2, SUGP1, SUGP2, SUGT1, SUV39H1, TAB3, TAF11, TAF2, TAF4, TAF7, TAF9B, TANGO6, TAPBPL, TARBP1, TAS1R1, TASOR2, TCF4, TCTN2, TEPSIN, TET2, THOP1,
TIMM13, TIMM17B, TIMM50, TIMM8B, TLE5, TMED8, TMEM101, TMEM11, TMEM141, TMEM160, TMEM17, TMEM183A, TMEM183BP, TMEM94, TOB1, TP53RK, TRAF5, TRAF7, TRAPPC6A, TRAPPC8, TRMT11, TRMT44, TROAP, TSSK6, TTC1,
TTC16, TTC39B, TTF1, TTI1, TVP23B, TVP23C, TVP23C-CDRT4, TXNDC15, TXNL4B, TYW5, U2AF1L4, UBE2O, UBXN11, UMPS, UNC79, UPF3B, UQCC1, UQCC2, UQCR10, UQCRQ, USP10, USP39, USP51, UTP11, UTP20,
VPS13D, VPS33B, VTI1A, WASF2, WDR26, WDR5, WDR83, WDR83OS, WRAP73, XAB2, XAF1, XPO4, XRCC1, XRCC3, XRCC6, YIPF3, YIPF6, YLPM1, YY1AP1, ZBED6, ZBTB22, ZC3H11A, ZC3H11B, ZC3H7B, ZDHHC24,
ZDHHC6, ZFAND1, ZFP90, ZFYVE21, ZMAT2, ZMAT5, ZMYND11, ZNF107, ZNF117, ZNF18, ZNF2, ZNF208, ZNF268, ZNF287, ZNF317, ZNF418, ZNF431, ZNF444, ZNF484, ZNF490, ZNF551, ZNF585A, ZNF585B, ZNF595, ZNF598,
ZNF606, ZNF689, ZNF708, ZNF711, ZNF716, ZNF718, ZNF726, ZNF728, ZNF729, ZNF732, ZNF770, ZNF777, ZNF880, ZNF90, ZNF91, ZNF99, ZRANB2, ZSCAN30, ZSWIM3, ZSWIM5

Study: PMC3607232
